Organism: Caenorhabditis elegans
Source: GTRD 18.06 (part 1 of 3)
Method: at least one ChIP-seq meta-cluster of the factor in the promoter, -1000 to +100 bp from the transcription start site

Bound genes (6937):
21ur-100, 21ur-10079, 21ur-10121, 21ur-10131, 21ur-10147, 21ur-10205, 21ur-10250, 21ur-10270, 21ur-10291, 21ur-10338, 21ur-10346, 21ur-1035, 21ur-10364, 21ur-10367, 21ur-10411, 21ur-10431, 21ur-10433, 21ur-10456, 21ur-10461, 21ur-10477, 21ur-10510, 21ur-10530, 21ur-10547, 21ur-1058, 21ur-10581,
21ur-10607, 21ur-10615, 21ur-10648, 21ur-1067, 21ur-10699, 21ur-10811, 21ur-10851, 21ur-1087, 21ur-10890, 21ur-10901, 21ur-10927, 21ur-10941, 21ur-11002, 21ur-11069, 21ur-11083, 21ur-11090, 21ur-11152, 21ur-11168, 21ur-11175, 21ur-11226, 21ur-11261, 21ur-11263, 21ur-11274, 21ur-11277, 21ur-11313,
21ur-11359, 21ur-11384, 21ur-1139, 21ur-11392, 21ur-11395, 21ur-11431, 21ur-11432, 21ur-11493, 21ur-11499, 21ur-11529, 21ur-11557, 21ur-11559, 21ur-11572, 21ur-11585, 21ur-11631, 21ur-11634, 21ur-11678, 21ur-11705, 21ur-11734, 21ur-11836, 21ur-11848, 21ur-11966, 21ur-11970, 21ur-11992, 21ur-12000,
21ur-12032, 21ur-12033, 21ur-12080, 21ur-12103, 21ur-12119, 21ur-12120, 21ur-12138, 21ur-12161, 21ur-12205, 21ur-12215, 21ur-12251, 21ur-12279, 21ur-12286, 21ur-12288, 21ur-12302, 21ur-12308, 21ur-12331, 21ur-12336, 21ur-12360, 21ur-12369, 21ur-12378, 21ur-12379, 21ur-12380, 21ur-12386, 21ur-12400,
21ur-1241, 21ur-1242, 21ur-12422, 21ur-12452, 21ur-12455, 21ur-12467, 21ur-12468, 21ur-12485, 21ur-12496, 21ur-12499, 21ur-12501, 21ur-12537, 21ur-1258, 21ur-12581, 21ur-12597, 21ur-1261, 21ur-12657, 21ur-12668, 21ur-12675, 21ur-12695, 21ur-12719, 21ur-12748, 21ur-12749, 21ur-12756, 21ur-12759,
21ur-12798, 21ur-12807, 21ur-12852, 21ur-12859, 21ur-12881, 21ur-12894, 21ur-12911, 21ur-12914, 21ur-12945, 21ur-12950, 21ur-12952, 21ur-12958, 21ur-12975, 21ur-12994, 21ur-12998, 21ur-13, 21ur-1301, 21ur-13014, 21ur-13027, 21ur-13029, 21ur-13030, 21ur-13033, 21ur-13042, 21ur-13079, 21ur-13081,
21ur-13138, 21ur-13140, 21ur-13151, 21ur-13186, 21ur-13200, 21ur-13201, 21ur-13202, 21ur-13227, 21ur-13241, 21ur-13253, 21ur-13256, 21ur-13268, 21ur-1328, 21ur-13318, 21ur-13331, 21ur-13358, 21ur-13371, 21ur-13377, 21ur-13379, 21ur-13380, 21ur-13424, 21ur-13444, 21ur-13467, 21ur-13468, 21ur-13485,
21ur-13525, 21ur-13539, 21ur-13550, 21ur-13568, 21ur-1359, 21ur-13612, 21ur-13616, 21ur-13651, 21ur-13673, 21ur-1368, 21ur-13704, 21ur-13712, 21ur-13723, 21ur-13751, 21ur-13755, 21ur-13770, 21ur-13790, 21ur-13795, 21ur-138, 21ur-13802, 21ur-13816, 21ur-13847, 21ur-13854, 21ur-1387, 21ur-13894,
21ur-13946, 21ur-13958, 21ur-13979, 21ur-14023, 21ur-14027, 21ur-14033, 21ur-14051, 21ur-14053, 21ur-14054, 21ur-14135, 21ur-14200, 21ur-14251, 21ur-14252, 21ur-14294, 21ur-14295, 21ur-14312, 21ur-14318, 21ur-14391, 21ur-14436, 21ur-14443, 21ur-14454, 21ur-14482, 21ur-14492, 21ur-14503, 21ur-14513,
21ur-14537, 21ur-14585, 21ur-14590, 21ur-14662, 21ur-14672, 21ur-14678, 21ur-14693, 21ur-14704, 21ur-14718, 21ur-14724, 21ur-14745, 21ur-14753, 21ur-14765, 21ur-14768, 21ur-14804, 21ur-14806, 21ur-14854, 21ur-14864, 21ur-14868, 21ur-14870, 21ur-14903, 21ur-14906, 21ur-14930, 21ur-14961, 21ur-14992,
21ur-150, 21ur-15001, 21ur-15008, 21ur-15011, 21ur-15024, 21ur-15033, 21ur-15083, 21ur-15099, 21ur-15103, 21ur-15151, 21ur-15186, 21ur-152, 21ur-1521, 21ur-15210, 21ur-15242, 21ur-15245, 21ur-15257, 21ur-15276, 21ur-15293, 21ur-15294, 21ur-15295, 21ur-15304, 21ur-15306, 21ur-15374, 21ur-15384,
21ur-15387, 21ur-15407, 21ur-15414, 21ur-15419, 21ur-15445, 21ur-15452, 21ur-15484, 21ur-15509, 21ur-15562, 21ur-15595, 21ur-156, 21ur-15618, 21ur-15670, 21ur-15674, 21ur-1572, 21ur-1593, 21ur-1645, 21ur-1655, 21ur-1661, 21ur-168, 21ur-1815, 21ur-1844, 21ur-1853, 21ur-1867, 21ur-1880,
21ur-189, 21ur-1908, 21ur-192, 21ur-1944, 21ur-1984, 21ur-2031, 21ur-2040, 21ur-2072, 21ur-2132, 21ur-2138, 21ur-2168, 21ur-2177, 21ur-220, 21ur-2216, 21ur-2237, 21ur-2256, 21ur-2267, 21ur-2296, 21ur-2321, 21ur-2361, 21ur-2376, 21ur-2397, 21ur-2459, 21ur-2462, 21ur-2469,
21ur-2480, 21ur-2485, 21ur-25, 21ur-2546, 21ur-2599, 21ur-2722, 21ur-2732, 21ur-2740, 21ur-2749, 21ur-2771, 21ur-2786, 21ur-2842, 21ur-2859, 21ur-286, 21ur-2888, 21ur-2893, 21ur-2987, 21ur-3045, 21ur-3147, 21ur-3150, 21ur-3159, 21ur-3191, 21ur-3194, 21ur-3210, 21ur-3242,
21ur-3250, 21ur-3285, 21ur-3359, 21ur-3369, 21ur-3388, 21ur-3402, 21ur-3479, 21ur-3500, 21ur-3510, 21ur-356, 21ur-3590, 21ur-3611, 21ur-3625, 21ur-3653, 21ur-3718, 21ur-3731, 21ur-3741, 21ur-3758, 21ur-3785, 21ur-3796, 21ur-3824, 21ur-3826, 21ur-3838, 21ur-3853, 21ur-3901,
21ur-3937, 21ur-3993, 21ur-3995, 21ur-404, 21ur-4068, 21ur-4081, 21ur-409, 21ur-4100, 21ur-4109, 21ur-4200, 21ur-4224, 21ur-4225, 21ur-4228, 21ur-4291, 21ur-434, 21ur-4340, 21ur-4361, 21ur-4397, 21ur-4440, 21ur-4489, 21ur-4505, 21ur-4511, 21ur-4564, 21ur-4612, 21ur-4615,
21ur-4616, 21ur-4621, 21ur-4681, 21ur-4707, 21ur-4752, 21ur-4757, 21ur-4781, 21ur-4803, 21ur-481, 21ur-4820, 21ur-4848, 21ur-4887, 21ur-4917, 21ur-4971, 21ur-4977, 21ur-4995, 21ur-5007, 21ur-506, 21ur-5104, 21ur-5146, 21ur-5173, 21ur-5251, 21ur-5252, 21ur-5279, 21ur-5281,
21ur-5292, 21ur-5354, 21ur-5375, 21ur-5389, 21ur-5406, 21ur-5425, 21ur-5528, 21ur-5541, 21ur-5615, 21ur-5629, 21ur-5661, 21ur-5714, 21ur-5716, 21ur-5725, 21ur-5733, 21ur-5743, 21ur-5791, 21ur-583, 21ur-5852, 21ur-5867, 21ur-5873, 21ur-5888, 21ur-594, 21ur-5959, 21ur-5998,
21ur-6072, 21ur-6081, 21ur-6093, 21ur-6138, 21ur-6144, 21ur-617, 21ur-6184, 21ur-62, 21ur-6245, 21ur-6261, 21ur-6263, 21ur-6279, 21ur-6304, 21ur-6356, 21ur-6393, 21ur-6394, 21ur-6396, 21ur-6459, 21ur-6465, 21ur-6489, 21ur-6496, 21ur-6509, 21ur-6510, 21ur-6515, 21ur-6521,
21ur-6522, 21ur-6544, 21ur-6599, 21ur-6614, 21ur-6618, 21ur-6650, 21ur-6651, 21ur-6681, 21ur-6689, 21ur-6715, 21ur-6721, 21ur-6725, 21ur-673, 21ur-6736, 21ur-6749, 21ur-6829, 21ur-6860, 21ur-6866, 21ur-6912, 21ur-6957, 21ur-6961, 21ur-7009, 21ur-7044, 21ur-7052, 21ur-7169,
21ur-7199, 21ur-7204, 21ur-7206, 21ur-7234, 21ur-7265, 21ur-7280, 21ur-7288, 21ur-7304, 21ur-7342, 21ur-735, 21ur-7367, 21ur-7379, 21ur-7384, 21ur-7484, 21ur-7490, 21ur-7504, 21ur-7539, 21ur-7542, 21ur-7544, 21ur-7554, 21ur-7559, 21ur-7564, 21ur-7600, 21ur-7625, 21ur-7629,
21ur-7680, 21ur-7683, 21ur-7684, 21ur-7722, 21ur-7749, 21ur-7761, 21ur-7784, 21ur-781, 21ur-7851, 21ur-7860, 21ur-7899, 21ur-7910, 21ur-792, 21ur-7955, 21ur-7980, 21ur-8015, 21ur-8058, 21ur-8085, 21ur-8090, 21ur-8099, 21ur-81, 21ur-8108, 21ur-8140, 21ur-8174, 21ur-8177,
21ur-8209, 21ur-8264, 21ur-8271, 21ur-8297, 21ur-8307, 21ur-8325, 21ur-8371, 21ur-8430, 21ur-8450, 21ur-8451, 21ur-8477, 21ur-8480, 21ur-8481, 21ur-8482, 21ur-8524, 21ur-8564, 21ur-8573, 21ur-8587, 21ur-8591, 21ur-8602, 21ur-8627, 21ur-863, 21ur-8646, 21ur-865, 21ur-8660,
21ur-8713, 21ur-8714, 21ur-8718, 21ur-874, 21ur-8761, 21ur-8796, 21ur-8832, 21ur-8835, 21ur-8844, 21ur-8851, 21ur-8859, 21ur-8870, 21ur-8879, 21ur-8889, 21ur-8899, 21ur-8911, 21ur-8914, 21ur-8959, 21ur-8973, 21ur-8976, 21ur-9015, 21ur-9042, 21ur-9076, 21ur-9094, 21ur-9107,
21ur-9109, 21ur-9114, 21ur-915, 21ur-9158, 21ur-9197, 21ur-9221, 21ur-9242, 21ur-9245, 21ur-9277, 21ur-9311, 21ur-9319, 21ur-936, 21ur-9362, 21ur-941, 21ur-9413, 21ur-944, 21ur-9455, 21ur-9475, 21ur-9569, 21ur-9586, 21ur-9606, 21ur-9614, 21ur-9628, 21ur-9650, 21ur-9673,
21ur-9730, 21ur-981, 21ur-9818, 21ur-982, 21ur-9826, 21ur-9842, 21ur-9934, 21ur-9943, 21ur-9975, 2RSSE.4, aagr-1, aagr-2, aagr-3, aak-2, aakg-1, aakg-5, aars-1, aat-3, aat-4, aat-7, abcf-1, abcf-2, abcf-3, abhd-11.2, abhd-12,
abhd-3.2, abhd-5.1, abhd-5.2, abl-1, abt-2, abt-4, abtm-1, abts-4, acaa-2, acbp-1, acbp-6, acd-1, acd-3, acdh-11, acdh-9, acds-10, acin-1, acl-1, acl-2, acl-6, acl-7, acl-8, aco-1, aco-2, acox-1.1,
acox-1.3, acox-1.5, acox-1.6, acox-3, acp-5, acp-7, acs-1, acs-11, acs-12, acs-13, acs-14, acs-17, acs-19, acs-2, acs-22, acs-7, acsd-1, act-1, act-2, act-5, acy-1, acy-3, ada-2, adah-1, adbp-2,
add-2, adh-1, adh-5, adk-1, adm-2, adm-4, adr-1, ads-1, adsl-1, adt-2, aex-1, aex-4, aex-5, affl-2, afmd-2, agef-1, agl-1, ags-3, agt-2, AH10.8, AH9.7, aha-1, ahsa-1, ain-1, aip-1,
aipl-1, ajm-1, aka-1, akap-1, akap-17A, akir-1, akt-2, alfa-1, alg-1, alg-2, alg-5, algn-13, algn-5, algn-6, alh-1, alh-10, alh-12, alh-5, alh-6, alh-8, alh-9, allo-1, alx-1, aly-2, aman-2,
ampd-1, amph-1, amt-4, amx-3, anat-1, anc-1, angl-1, ani-1, ani-3, anr-12, anr-15, anr-33, anr-43, anr-45, anr-46, anr-58, ant-1.1, apa-2, apb-1, ape-1, apg-1, apm-1, aprt-1, aps-2, aps-3,
apy-1, aqp-1, aqp-10, aqp-11, aqp-2, aqp-4, aqp-9, arf-6, argn-1, ari-1.1, arl-7, arp-1, arp-11, arrd-13, arrd-18, arrd-19, arrd-20, arrd-21, arrd-22, arrd-24, arrd-27, arrd-3, arrd-7, arrd-8, art-1,
arv-1, arx-2, arx-3, arx-4, arx-6, arx-7, asah-1, asah-2, asb-2, asg-2, ash-2, asm-2, asm-3, asna-2, asp-13, asp-2, asp-4, asp-5, asp-8, asp-9, atad-3, atf-4, atf-6, atf-7, atfs-1,
atg-16.1, atg-16.2, atg-18, atg-2, atg-3, atg-9, atgl-1, atgp-1, athp-1, atic-1, atm-1, atp-1, atp-2, atp-3, atp-4, atp-5, atrn-1, attf-2, attf-3, atx-2, B0024.11, B0035.13, B0035.15, B0035.19, B0041.8,
B0041.9, B0205.13, B0205.9, B0212.t1, B0213.23, B0228.7, B0228.t1, B0244.10, B0244.17, B0244.5, B0244.7, B0244.9, B0252.1, B0252.5, B0272.3, B0272.4, B0280.19, B0280.20, B0280.21, B0280.22, B0280.6, B0285.14, B0285.16, B0285.17, B0285.t1,
B0302.5, B0303.4, B0303.7, B0310.9, B0334.12, B0334.17, B0334.19, B0334.20, B0336.12, B0348.1, B0348.10, B0348.2, B0350.73, B0350.t1, B0361.13, B0365.10, B0393.10, B0393.12, B0393.9, B0395.10, B0395.3, B0412.6, B0412.7, B0414.10, B0432.10,
B0457.2, B0457.6, B0462.1, B0462.5, B0464.6, B0464.9, B0491.6, B0495.11, B0495.5, B0495.7, B0495.9, B0496.1, B0496.13, B0507.2, B0507.3, B0511.17, B0523.6, B0524.6, B0546.4, B0564.2, baf-1, bag-1, bar-1, bas-1, bath-25,
bath-26, bath-36, bath-38, bath-40, bath-42, bath-44, bath-46, bath-47, baz-2, bbln-1, bbs-9, bca-1, bcc-1, bcf-1, bckd-1A, bcl-11, bcl-7, bcmo-1, bcmo-2, BE0003N10.5, bet-2, bgal-2, bigr-1, bir-1, bir-2,
bli-4, bli-6, bltp-3B, bmy-1, bop-1, bra-1, brc-1, brc-2, bre-1, bre-2, bre-4, bris-1, btb-16, btb-17, btb-21, btb-9, btbd-10, btf-1, bud-31, bus-6, C01A2.10, C01A2.4, C01B10.11, C01B10.3, C01B7.10,
C01B7.9, C01B9.1, C01B9.5, C01C4.5, C01F1.6, C01G10.7, C01G6.13, C01G8.10, C01H6.3, C01H6.4, C02B10.3, C02B4.3, C02B4.8, C02B4.t1, C02B4.t2, C02B8.6, C02D4.10, C02D4.15, C02D4.16, C02D4.5, C02D4.t1, C02D5.2, C02D5.4, C02E7.10, C02F12.t1,
C02F4.10, C02F4.11, C02F4.9, C02F5.12, C02F5.15, C03A3.2, C03A3.8, C03A7.13, C03B1.13, C03B1.14, C03B1.16, C03H12.1, C04A11.2, C04A11.7, C04A11.t1, C04A2.11, C04A2.13, C04A2.14, C04A2.16, C04A2.8, C04A2.9, C04A2.t1, C04C11.16, C04C11.8, C04D8.4,
C04E7.t1, C04F2.t1, C04F5.9, C04G6.11, C04G6.12, C04G6.2, C04G6.4, C04H5.9, C05A9.11, C05A9.3, C05A9.6, C05B10.18, C05B10.19, C05B5.2, C05B5.5, C05C10.2, C05C10.3, C05C12.4, C05D11.13, C05D12.3, C05D2.13, C05D2.16, C05D2.8, C05E11.3, C05G5.7,
C05G6.t1, C05H8.3, C06A1.9, C06A12.17, C06A12.19, C06A5.3, C06A6.14, C06A6.2, C06A6.4, C06A6.9, C06B3.6, C06B3.7, C06B8.14, C06B8.15, C06B8.2, C06B8.7, C06B8.t3, C06C3.11, C06C3.12, C06E1.13, C06E1.7, C06E4.3, C06E4.4, C06E4.6, C06E4.8,
C06E7.93, C06G1.11, C06G1.t1, C06G1.t2, C06G1.t3, C06H5.6, C06H5.9, C07A12.19, C07A12.9, C07A9.14, C07A9.9, C07C7.3, C07D8.5, C07E3.15, C07E3.9, C07G1.10, C07H4.1, C07H6.2, C07H6.9, C08B11.13, C08B6.10, C08B6.2, C08D8.3, C08D8.6, C08E8.12,
C08E8.4, C08F11.13, C08F8.13, C08F8.9, C08G9.9, C08H9.16, C09B7.2, C09D4.1, C09E7.4, C09E7.7, C09G1.2, C09G9.1, C09H10.11, C09H10.13, C09H10.5, C10A4.10, C10A4.13, C10C6.13, C10C6.8, C10F3.15, C10G11.12, C10G8.9, C11E4.11, C11G10.3, C11G10.t1,
C12C8.5, C12C8.8, C12C8.t1, C12C8.t3, C12C8.t5, C12C8.t6, C12D12.1, C13A10.1, C13C4.6, C13C4.7, C13C4.9, C13G3.10, C13G3.6, C13G3.8, C13G3.9, C14A11.9, C14A4.6, C14A4.7, C14A6.16, C14A6.3, C14B1.2, C14B1.3, C14B9.10, C14B9.13, C14B9.14,
C14B9.t1, C14B9.t2, C14C10.8, C14C11.4, C14C11.7, C14F11.14, C14F11.16, C14F11.26, C14F11.29, C14F11.31, C14F11.t1, C14F5.11, C15B12.1, C15B12.2, C15C6.3, C15C6.5, C15C6.t1, C15C7.10, C15C7.12, C15C8.7, C15F1.13, C15H11.11, C15H7.6, C15H9.2, C15H9.4,
C16A3.11, C16B8.t2, C16B8.t3, C16C10.4, C16C2.10, C16C2.7, C16C2.8, C16C2.9, C16C8.17, C16C8.t1, C16C8.t2, C16D9.10, C16D9.11, C16D9.12, C16D9.13, C16D9.4, C16D9.t2, C16E9.23, C16H3.3, C16H3.6, C16H3.t1, C17C3.22, C17C3.23, C17C3.3, C17E4.16,
C17E4.18, C17E7.13, C17F4.12, C17F4.7, C17G1.9, C17G10.11, C17G10.14, C17G10.7, C17H11.2, C17H11.6, C17H12.2, C17H12.32, C17H12.35, C17H12.5, C17H12.8, C18A11.13, C18A11.3, C18A11.t1, C18A11.t2, C18A3.10, C18A3.12, C18A3.14, C18A3.3, C18B12.4, C18B12.9,
C18B2.4, C18B2.5, C18B2.8, C18C4.17, C18D11.3, C18D4.8, C18E3.3, C18E9.5, C18E9.9, C18F10.7, C18F3.11, C18F3.8, C18G1.9, C18H7.11, C18H7.16, C18H7.7, C18H9.6, C23G10.2, C23G10.7, C23H4.6, C23H5.8, C24A1.5, C24B9.3, C24G6.10, C24G6.12,
C24H10.2, C24H11.13, C24H11.2, C24H11.t1, C24H12.4, C25A1.1, C25A1.15, C25A1.16, C25A11.2, C25F6.11, C25F6.14, C25F6.19, C25F6.22, C25F6.23, C25F6.26, C25F6.29, C25F6.30, C25F6.6, C25F6.t4, C25F9.10, C25F9.11, C25F9.14, C25F9.15, C25F9.16, C25F9.5,
C25F9.6, C25F9.9, C26B2.14, C26B2.15, C26B2.7, C26B9.2, C26B9.3, C26B9.5, C26B9.9, C26C6.12, C26C6.9, C26D10.4, C26E1.2, C26F1.1, C26F1.13, C26F1.3, C26G2.7, C26G2.t1, C27A12.4, C27C12.1, C27C12.4, C27D8.3, C27F2.9, C27H5.2, C27H5.9,
C27H6.5, C28A5.10, C28A5.11, C28A5.12, C28A5.7, C28A5.t2, C28A5.t3, C28G1.10, C28G1.2, C28G1.6, C28G1.9, C28G1.t1, C28G1.t3, C28H8.14, C29E6.11, C29E6.13, C29E6.14, C29F3.7, C29F4.7, C29F7.1, C29F7.2, C29F7.3, C29F7.t2, C29F7.t3, C29G2.6,
C29H12.2, C30B5.2, C30C11.14, C30E1.8, C30E1.9, C30F12.2, C30F12.4, C30G12.2, C30G12.9, C30G4.4, C31A11.13, C31C9.6, C31E10.5, C31E10.6, C31H2.4, C31H5.4, C31H5.6, C32D5.11, C32D5.16, C32D5.19, C32D5.7, C32F10.4, C32H11.4, C33A12.19, C33A12.3,
C33B4.4, C33D3.6, C33D9.3, C33G3.12, C33G3.4, C33G3.t2, C33H5.13, C34B4.10, C34B4.13, C34B4.2, C34B7.1, C34C12.10, C34C12.2, C34C12.8, C34C6.9, C34D1.14, C34D1.7, C34D10.1, C34D10.4, C34E10.10, C34E11.20, C34E11.9, C34F11.10, C34F11.18, C34F6.11,
C34F6.18, C34F6.7, C34G6.10, C34G6.13, C34H4.1, C34H4.2, C34H4.5, C35A11.4, C35A11.7, C35B1.2, C35B1.5, C35B8.3, C35C5.10, C35D10.18, C35E7.4, C35E7.t1, C36A4.12, C36A4.14, C36B1.13, C36B1.16, C36B1.6, C36B7.6, C36E6.2, C36E8.11, C36F7.10,
C37A2.8, C37A2.t1, C37C3.10, C37C3.16, C37C3.2, C37C3.9, C37E2.8, C37E2.9, C37H5.13, C37H5.15, C37H5.16, C37H5.5, C38H2.2, C38H2.4, C39B5.2, C39D10.1, C39D10.14, C39D10.t1, C39E9.12, C39E9.8, C39F7.5, C39F7.7, C39H7.4, C40H1.7, C40H1.8,
C40H5.13, C40H5.t1, C41C4.11, C41C4.14, C41C4.15, C41C4.9, C41D11.3, C41G11.15, C41G11.18, C41G11.20, C41G7.15, C41G7.8, C41H7.10, C41H7.2, C42D4.13, C42D4.17, C42D8.1, C42D8.14, C42D8.t1, C43D7.7, C43G2.25, C43G2.30, C43G2.t1, C44B12.10, C44B7.11,
C44B7.17, C44B7.t1, C44C10.11, C44C11.t2, C44H4.12, C44H9.5, C44H9.6, C45B11.2, C45B11.8, C45B11.9, C45B2.13, C45B2.3, C45E5.1, C46C11.5, C46C2.12, C46C2.2, C46C2.8, C46F11.8, C46G7.1, C46H11.2, C47C12.8, C47D12.2, C47E8.4, C47G2.22, C47G2.3,
C47G2.4, C47G2.6, C48B4.3, C48B6.10, C48C5.t2, C48D5.3, C48E7.1, C49A9.1, C49A9.10, C49A9.3, C49A9.4, C49A9.6, C49A9.9, C49C3.10, C49C3.21, C49C3.3, C49C3.9, C49C8.1, C49C8.2, C49F5.12, C49F5.9, C49F8.10, C49G7.10, C49G7.7, C49H3.15,
C50B6.13, C50B6.3, C50B6.7, C50B8.4, C50B8.5, C50B8.6, C50B8.7, C50E3.5, C50F4.1, C50F7.5, C51E3.10, C51E3.12, C51F7.3, C51F7.4, C52B11.5, C52B11.7, C52B9.15, C52B9.16, C52E12.t1, C52E2.2, C52E2.3, C52E2.4, C52E2.5, C52E4.14, C52E4.17,
C52E4.7, C52E4.8, C53A5.18, C53B4.3, C53B7.8, C53C11.2, C53C11.5, C53C7.6, C53C7.t1, C53C7.t2, C53C7.t3, C53D6.11, C53D6.6, C54C6.11, C54C6.7, C54C6.9, C54D1.11, C54D10.13, C54D2.14, C54E4.10, C54E4.5, C54G10.1, C54G4.16, C54G7.11, C54H2.10,
C55A6.12, C55A6.18, C55A6.21, C55B6.1, C55B6.6, C56A3.4, C56A3.5, C56C10.15, C56E10.3, C56E10.5, C56E10.6, C56E6.2, C56G3.3, C56G3.t1, C56G7.4, cah-3, cah-5, calu-2, cap-1, cap-2, car-1, cars-1, cars-2, cas-1, cash-1,
catp-2, catp-5, catp-6, catp-7, cav-2, cbl-1, cbp-1, cbp-2, cbp-3, cbs-1, ccar-1, ccch-1, ccch-3, ccdc-47, ccf-1, cchl-1, ccm-2, ccm-3, ccnk-1, ccr-4, cct-1, cct-2, cct-6, cct-7, cct-8,
ccz-1, CD4.14, CD4.17, CD4.18, CD4.19, cdap-2, cdc-14, cdc-48.1, cdc-6, cdd-1, cdf-1, cdf-2, cdgs-1, cdk-1, cdk-11.1, cdk-11.2, cdk-2, cdk-4, cdk-5, cdk-7, cdk-9, cdkr-3, cdl-1, cdo-1, cdr-1,
cdr-2, cdr-4, cdr-6, cdt-1, cdt-2, cebp-1, cebp-2, cec-1, cec-3, cec-4, cec-5, ced-12, ced-5, ced-6, ced-7, ced-9, cee-1, ceeh-1, ceh-100, ceh-18, ceh-20, ceh-37, ceh-38, ceh-60, ceh-7,
ceh-79, ceh-83, ceh-99, cel-1, cept-2, cert-1, cest-1.2, cest-10, cest-13, cest-15, cest-17, cest-2.2, cest-24, cest-25, cest-26, cest-3, cest-34, cest-4, cest-5.2, cest-9.1, cey-2, cfim-1, cgh-1, cgr-1, cgt-1,
cgt-2, cgt-3, chaf-2, chat-1, chc-1, chca-1, chch-3, chd-1, chd-7, che-10, chil-23, chil-24, chin-1, chk-1, chmp-7, chpf-1, chst-1, cht-6, chtb-3, chup-1, cic-1, cids-2, cima-1, cisd-1, cit-1.1,
cit-1.2, citk-1, citk-2, ckb-1, ckb-4, ckc-1, cki-2, cku-80, clc-1, clc-11, clc-12, clc-13, clc-14, clc-15, clc-19, clc-20, clc-21, clc-23, clc-25, clc-26, cld-1, cld-9, clec-10, clec-107, clec-126,
clec-140, clec-143, clec-148, clec-150, clec-165, clec-168, clec-169, clec-170, clec-173, clec-174, clec-186, clec-187, clec-204, clec-205, clec-210, clec-214, clec-218, clec-23, clec-240, clec-241, clec-258, clec-26, clec-265, clec-36, clec-4,
clec-41, clec-43, clec-44, clec-45, clec-46, clec-48, clec-49, clec-5, clec-50, clec-51, clec-56, clec-6, clec-60, clec-62, clec-63, clec-65, clec-66, clec-67, clec-72, clec-75, clec-76, clec-77, clec-78, clec-8, clec-82,
clec-83, clec-84, clec-85, clec-89, clh-5, clic-1, clip-1, cln-3.1, cln-3.3, clp-4, clpp-1, cls-2, clsp-1, clu-1, cmd-1, cmk-1, cmtr-1, cmtr-2, cnb-1, cnep-1, cnk-1, cnnm-2, cnnm-3, cnp-3, cnt-1,
coa-3, coa-4, coa-5, coel-1, cogc-2, cogc-8, coh-1, col-117, col-144, col-147, col-149, col-151, col-167, col-185, col-2, col-3, col-38, col-42, col-63, col-69, col-71, col-72, col-74, col-8, col-94,
comt-2, comt-3, comt-4, copa-1, copd-1, copg-1, copz-1, coq-1, coq-3, cox-14, cox-4, cox-5A, cox-5B, cox-6A, cox-6B, cox-6C, cpf-1, cpf-2, cpi-1, cpi-2, cpl-1, cpn-1, cpn-3, cpna-3, cpr-1,
cpr-3, cpr-4, cpr-6, cpr-9, cpsf-1, cpt-2, cpt-4, cpz-1, cpz-2, cra-1, crb-3, crh-1, cri-2, crml-1, crn-4, crn-7, crp-1, crt-1, csa-1, csb-1, csn-1, csnk-1, cTel55X.1, ctf-4, ctg-1,
ctg-2, cth-1, cts-1, ctsa-1.2, ctsa-3.1, ctsa-4.2, cua-1, cul-3, cul-4, cul-6, cup-14, cup-16, cwf-19L1, cwf-19L2, cyb-1, cyc-1, cyc-2.1, cyd-1, cye-1, cyk-3, cyk-4, cyl-1, cyld-1, cyn-1, cyn-10,
cyn-15, cyn-3, cyn-4, cyn-5, cyn-7, cyp-13A1, cyp-13A10, cyp-13A12, cyp-13A2, cyp-13A5, cyp-13A6, cyp-13A7, cyp-13A8, cyp-13A9, cyp-13B1, cyp-14A1, cyp-25A2, cyp-29A3, cyp-29A4, cyp-32B1, cyp-33A1, cyp-33C3, cyp-33C4, cyp-33C5, cyp-33C6,
cyp-33C7, cyp-33C8, cyp-33E1, cyp-33E2, cyp-33E3, cyp-34A9, cyp-35A2, cyp-35A5, cyp-35C1, cyp-37B1, cyp-43A1, cysl-2, cytb-5.1, czw-1, D1005.10, D1005.4, D1007.15, D1007.20, D1007.22, D1022.4, D1037.1, D1046.11, D1046.16, D1046.6, D1046.t1,
D1053.2, D1053.3, D1054.18, D1054.5, D1086.8, D2005.4, D2007.1, D2013.11, D2021.4, D2021.5, D2021.6, D2023.4, D2024.14, D2024.15, D2024.4, D2030.2, D2085.7, D2096.14, D2096.7, daao-1, dad-1, daf-10, daf-16, daf-19, daf-22,
daf-3, daf-31, daf-36, daf-8, dagl-2, dao-4, dao-5, dap-1, dbd-10, dbd-13, dbd-4, dbn-1, dbt-1, DC2.5, dcn-1, dcp-66, dct-11, dct-16, dct-17, dct-18, dct-6, ddo-2, ddp-1, ddx-15, ddx-17,
deb-1, del-5, denn-4, dgat-2, dgk-2, dgn-1, dhc-1, dhc-3, dhhc-1, dhhc-10, dhhc-14, dhhc-2, dhhc-4, dhhc-7, dhhc-9, dhrs-4, dhs-13, dhs-14, dhs-18, dhs-2, dhs-20, dhs-21, dhs-25, dhs-27, dhs-28,
dhs-3, dhs-6, dhs-8, dhs-9, dib-1, did-2, dif-1, din-1, dip-2, disl-2, dkc-1, DL2.1, DL2.2, dlat-1, dlc-1, dld-1, dlg-1, dlgr-1, dlhd-1, dli-1, dlk-1, dna-2, dnbp-1, dnc-1, dnc-2,
dnj-1, dnj-10, dnj-11, dnj-12, dnj-13, dnj-14, dnj-16, dnj-19, dnj-20, dnj-22, dnj-25, dnj-28, dnj-29, dnj-5, dnj-7, dnj-9, dnpp-1, dnsn-1, dod-17, dod-19, dod-20, dod-21, dod-22, dod-23, dot-1.1,
dpf-3, dpm-3, dpsm-1, dpy-1, dpy-10, dpy-2, dpy-22, dpy-23, dpy-27, dpy-3, dpy-30, dpyd-1, drap-1, drd-1, drd-5, drd-50, dre-1, drh-2, drl-1, drr-1, drr-2, dsc-4, dsh-2, dur-1, dus-2,
duxl-1, DY3.8, DY3.t1, dyf-2, dyn-1, E01A2.9, E01B7.2, E01G4.3, E01G4.7, E01H11.t1, E02C12.12, E02C12.6, E02C12.8, E02D9.1, E02H1.1, E02H9.2, E02H9.7, E03E2.2, E03E2.t1, E03H4.8, E03H4.9, E04F6.17, E04F6.6, ears-2, eas-1,
eat-16, eat-17, eat-6, ech-1.2, ech-2, ech-5, ech-8, ech-9, ecps-1, edc-4, eea-1, eef-1A.1, eef-1A.2, eef-1B.1, eef-1B.2, eef-1G, eef-2, eel-1, eelo-1, eelo-2, efl-1, efl-3, EGAP1.1, EGAP9.3, EGAP9.4,
egg-5, egl-13, egl-27, egl-30, egl-4, egl-44, egli-1, ego-2, eif-1, eif-1.A, eif-2Balpha, eif-2Bbeta, eif-2Bdelta, eif-2Bepsilon, eif-2beta, eif-2Bgamma, eif-2gamma, eif-3.B, eif-3.C, eif-3.D, eif-3.E, eif-3.H, eif-3.I, eif-3.J, eif-4A3,
eif-6, ekl-1, ekl-4, ekl-5, ekl-6, elb-1, elmd-1, elo-1, elo-2, elo-5, elo-6, elo-9, elof-1, elp-1, elpc-2, elt-2, elt-3, elt-4, elt-7, emb-1, emc-6, emre-1, endu-1, endu-2, enee-1,
enol-1, enpl-1, ent-4, ent-6, ent-7, eor-2, epc-1, epg-4, epg-5, epg-6, epg-7, epg-8, eppl-1, eps-8, ept-1, erfa-1, ergi-3, erh-1, eri-6, eri-7, erm-1, ero-1, erp-44.1, ess-2, etfb-1

Factor: fos-1 (Transcription factor fos-1)
